# positive regulation of multicellular organism growth

Organism: Bos taurus
Source: Gene Ontology annotations
Aspect: biological process
Evidence codes: IEA electronic annotation; ISS sequence or structural similarity

Any process that activates or increases the frequency, rate or extent of growth of an organism to reach its usual body size.

Genes annotated directly (2):
- STAT5A (signal transducer and activator of transcription 5A): involved in, ISS
- STAT5B (signal transducer and activator of transcription 5B): involved in, ISS

Genes annotated directly: involved in, IEA (5):
GHR SMO PPIB GHRHR PLS1

Identifier: GO:0040018
Synonyms: positive regulation of body growth; positive regulation of body size
Parent terms: is a regulation of multicellular organism growth; is a positive regulation of developmental growth; is a positive regulation of multicellular organismal process
Regulates: positively regulates multicellular organism growth
